Organism: Saccharomyces cerevisiae
Source: YeastEnrichr library GO Cellular Component 2018
Set type: genes annotated to a Gene Ontology cellular component

Genes (451):
ADG3, ADP1, AFG3, AGA2, AGP2, AIM20, AIT1, AKR2, AMS1, ANS1, APE1, APE3, APE4, AQR1, ARN1, ARN2, ATG14, ATG18, ATG21, ATG27, ATG8, ATH1, ATO2, ATX2, AVT1,
AVT3, AVT4, AVT5, AVT6, AVT7, AXL2, BGL2, BOR1, BPH1, BPT1, BSD2, BXI1, CBP3, CCC1, CCW12, CDC42, CDC55, CIN10, CIS3, CLA4, COS1, COS12, COS2, COS3, COS4,
COS5, COS6, COS7, COS8, COT1, CPR2, CPR4, CPR8, CPS1, CRR1, CSC1, CSG2, CSH1, CSI2, CTR2, CTS1, CVM1, CWH41, CWP1, DAL4, DAL5, DAP2, DCR2, DDR2, DFP3,
DIP5, DPP1, DSC3, DSE2, ECM14, ECM38, ECM7, EGH1, EGO2, EGT2, EMP47, EMP70, ENA1, ENB1, ENO1, ENO2, ENV7, ERS1, ERV2, ERV25, EXG1, FAB1, FAT1, FCY2, FCY22,
FEN2, FET3, FET4, FET5, FIG1, FIG4, FIT2, FIT3, FLC1, FLO11, FMP42, FPR2, FPS1, FRE2, FRE3, FRE6, FRE8, FTH1, FUI1, FUN26, FUR4, GAP1, GAS2, GAS3, GAS4,
GDT1, GEF1, GIT1, GMC1, GRX6, GRX7, GTR1, GTR2, HES1, HOL1, HOR7, HSV2, HXT10, HXT14, HXT17, HXT2, HXT9, ICY1, IML1, INA1, INP54, IRC18, IRC8, ITR1, ITR2,
IVY1, IZH2, IZH4, JEN1, KCH1, KEX1, KEX2, KNH1, KOG1, KRE1, KRE2, KRE9, KTD1, KTR1, KTR3, KTR4, KTR6, LCL2, LSB6, MAM3, MCD4, MCH1, MCH4, MDM1, MEH1,
MET5, MF(ALPHA)2, MIC27, MID2, MKC7, MNR2, MNT2, MNT3, MON1, MPD1, MPH3, MRPL23, MSB3, MTC5, MTC6, MUP1, MUP3, MYO2, NCA3, NCR1, NCW2, NFG1, NFT1, NHX1, NPC2,
NRK1, NYV1, OPT2, OPY2, PAU1, PAU10, PAU15, PAU16, PAU17, PAU20, PAU22, PAU23, PAU4, PAU5, PAU6, PBI2, PDR10, PEP1, PEP12, PEP3, PEP4, PEP5, PEP8, PER1, PFA3,
PFF1, PHM6, PHM7, PHO12, PHO8, PHO84, PHO91, PHS1, PIB1, PIN2, PIR5, PLB3, PMC1, PMP2, PPN1, PRB1, PRC1, PRD1, PRM1, PRM4, PRM5, PRM6, PRY1, PRY2, PST1,
PTR2, RAX1, RCR2, RER1, RHO1, RHO5, RMD1, RNY1, RPP1B, RPP2B, RSB1, RSN1, RTC1, SAG1, SCH9, SCP160, SCW4, SDH2, SEC17, SEC24, SFH5, SGA1, SIP1, SIT1, SLG1,
SLM4, SMA2, SMF1, SMF3, SMN1, SNA2, SNA3, SNA4, SNF1, SNG1, SNX3, SPO1, SPR1, SPR2, SRF1, SRL1, SSA1, SSA2, SSH4, SSO1, SSP120, STE6, STL1, STV1, SUC2,
SUR1, SVS1, SYG1, TAG1, TCO89, TDA6, TDA7, TEF1, TEF2, TFS1, THI72, THI74, TIR1, TIR2, TIR3, TIR4, TMN2, TMS1, TNA1, TOR1, TOR2, TOS1, TOS7, TPN1, TPO1,
TPO2, TPO3, TPO4, TRE1, TRX1, TRX2, TUL1, UGA4, UIP3, UIP5, URA7, URA8, VAC14, VAC17, VAC7, VAC8, VAM10, VAM3, VAM6, VAM7, VBA1, VBA2, VBA3, VBA4, VCX1,
VHC1, VMA1, VMA10, VMA11, VMA13, VMA2, VMA4, VMA5, VMA6, VMA7, VMA8, VMA9, VMR1, VNX1, VOA1, VPH1, VPS1, VPS15, VPS16, VPS3, VPS30, VPS33, VPS34, VPS35, VPS38,
VPS41, VPS60, VPS62, VPS68, VPS73, VSB1, VTC1, VTC2, VTC3, VTC4, VTC5, VTH1, VTH2, VTI1, VVS1, WSC2, WSC3, WSS1, YBT1, YCF1, YCK3, YCL021W-A, YCL048W-A, YCR023C, YCR101C,
YCX1, YDC1, YDL199C, YDL211C, YDR248C, YDR262W, YDR415C, YFL040W, YGL114W, YHC3, YHL008C, YHL042W, YHR138C, YHR173C, YIL067C, YIL089W, YJL132W, YJL163C, YJR124C, YKR104W, YKT6, YLR001C, YLR046C, YLR179C, YLR297W,
YLR406C-A, YMC1, YML018C, YMR155W, YMR247W-A, YMR272W-B, YNL019C, YNL058C, YNL115C, YNL234W, YNL320W, YNR061C, YNR066C, YOL075C, YOR292C, YPK9, YPL162C, YPQ1, YPQ2, YPT10, YPT52, YPT7, YVC1, ZPS1, ZRC1,
ZRT3

Gene list: fungal-type vacuole (GO:0000324)
